# L-seryl-tRNA(Sec) selenium transferase activity

Organism: Escherichia coli K-12
Source: Gene Ontology annotations
Aspect: molecular function
Evidence codes: IBA biological aspect of ancestor; IDA direct assay; IEA electronic annotation

Catalysis of the reaction: L-seryl-tRNA(Sec) + selenophosphate = L-selenocysteinyl-tRNA(Sec) + H2O + phosphate.

Genes annotated directly (1):
- selA (selenocysteine synthase): enables, IDA PMID:2007584; IEA; IBA

Identifier: GO:0004125
Synonyms: cysteinyl-tRNA(Ser) selenium transferase activity; L-seryl-tRNASec selenium transferase activity; selenocysteine synthase activity; selenocysteinyl-tRNA(Ser) synthase activity
Parent terms: is a selenotransferase activity; is a catalytic activity, acting on a tRNA
